Organism: Homo sapiens
Source: KEA3, GTEx.coexp library
Content: genes co-expressed with the kinase across GTEx samples

Co-expressed genes (300):
AADAC, AASDH, ABCB1, ABCC3, ABCE1, ABCF3, ADAT1, ADNP, AEN, AKR1B1, ALAS1, ALG1, ALG2, ALG8, AMHR2, ANKLE2, AOX1, AP1G1, AQR, ARFGAP3, ARFGEF2, ARHGAP18, AS3MT, ASCC3, BABAM2,
BCL2L2-PABPN1, BIRC6, BLTP2, BRCA2, BRIX1, C1QTNF1-AS1, C2CD2, C5orf15, C6orf120, CAAP1, CAD, CAND1, CCAR1, CCDC134, CCT3, CDK4, CHAMP1, CHD4, CIAO1, CLCN7, CMTR2, COPB1, COPB2, CTNNAL1, CTR9,
CTSA, CYB561A3, CYB5B, CYB5R5, CYP11A1, CYP11B1, CYP17A1, CYP21A2, CYP7B1, DAB2, DARS2, DCAF13, DCTD, DDB1, DDOST, DDX55, DENND4A, DHCR24, DHX33, DHX9, DIS3, DNAI3, DNAJC14, DOLK, DPAGT1,
EDA2R, EIF4A1, ELAC1, ELP1, EPHX1, ERI2, ETAA1, FAF2, FANCF, FBXO22, FBXW8, FDX1, FDXACB1, FDXR, FKTN, G3BP1, GANAB, GART, GCN1, GEMIN6, GLB1, GNS, GORAB, GTF2H1, GTF3C3,
GTPBP4, GXYLT1, HEATR1, HIF1A, HMGXB3, HNRNPK, HNRNPU, HS2ST1, HSD3B2, HSPA9, IARS1, IBTK, IDH1, INTS14, INTS9, IREB2, JADE3, KCNJ5, KCNK2, KCNK3, KCTD14, KIAA1586, KPNB1, LARP1, LARS1,
LCMT2, LDAH, LINC00106, LINC00449, LINC00887, LINC01465, LINC01502, LINC01807, LMAN1, LNCTAM34A, LONP1, LRRC41, LRRC59, MAP3K15, MCFD2, MDM2, MED1, METTL1, METTL13, MGARP, MGAT2, MINPP1, MLEC, MOCOS, MORC4,
MRPL42, MTX3, NANP, NAT9, NCLN, NIP7, NOC3L, NOL8, NONO, NOP58, NR0B1, NR5A1, NUCLEOLIN, NUP160, NUP62CL, ORMDL1, PAPSS2, PARP11, PDCD11, PDE12, PEX3, PFAS, PIGF, PIGO, PIP5K1A,
PLBD2, PMS1, POLH, POLR1A, POLR1B, POLR1C, PPAT, PRKDC, PRMT6, PRPF40A, PRPF8, PRRC1, PSMD5, PTRH2, PUM3, PUS1, PYY2, QNG1, QTRT2, RAD50, RARRES2, RARS2, RBM12, RBM26, RDX,
RER1, RFT1, RHBDD1, RMDN2, RPL7L1, RPN2, RPP40, RSPRY1, RXYLT1, SCARB1, SEC23IP, SEC61A1, SEC63, SGSH, SHC1, SHLD2, SHQ1, SLC16A9, SLC24A1, SLC30A5, SLC30A6, SLC35B2, SLC35F5, SMARCA5, SMARCAD1,
SMG8, SNRNP200, SNTB1, SOAT1, SON, SREBF1, SRP72, SRSF10, SRSF6, SS18, STAMBPL1, STAR, STT3A, SURF4, TAF1A, TAF1A-AS1, TAF1B, TAF2, TARS1, TAS2R10, TASOR, TASOR2, TBC1D8B, TBX3, TCTN3,
TIGD6, TM9SF1, TMEM138, TMEM200A, TMEM209, TMEM267, TMEM39A, TMX3, TNFRSF10B, TNPO1, TRAM1, TRMT5, TRRAP, TRUB1, TXLNA, TXNRD1, UBE2Z, UBXN4, UGGT1, ULBP3, UMPS, UNC119B, UTP20, UTP25, UTP3,
VEPH1, WDR12, WDR3, WDR36, WDR5B, WDR75, WHRN, WRN, XPO5, XPOT, XRN2, YARS1, YME1L1, YTHDF2, ZNF215, ZNF225, ZNF268, ZNF275, ZNF28, ZNF280A, ZNF280C, ZNF468, ZNF75D, ZNF765, ZZZ3

Kinase: ATR (ATR checkpoint kinase)
